Organism: Mus musculus
Source: Mouse Genome Informatics, Mammalian Phenotype annotations of single-gene genotypes

Genes whose perturbation gives this phenotype (2):
- Bmp5 (bone morphogenetic protein 5): Bmp5<se>/Bmp5<se> PMID:5692092
- Foxc1 (forkhead box C1): Foxc1<ch>/Foxc1<ch> PMID:5500588

Phenotype: abnormal urogenital fold morphology
any structural anomaly of the pair of folds derived from the cloacal folds which give rise to a portion of the external genitalia; in male embryos they close over the urethral plate and fuse to form the spongy (penile) urethra and ventral aspect of the penis, not including the glans; failure of fusion of the urethral folds leads to hypospadias; in female embryos they fuse only anterior to the anus and form the labia minora
Identifier: MP:0011835
Synonyms: abnormal urethral fold morphology; abnormal urogenital ridge morphology
Parent terms: is a abnormal embryonic tissue morphology
